# regulation of ventricular cardiac muscle cell membrane depolarization

Organism: Macaca mulatta
Source: Gene Ontology annotations
Aspect: biological process
Evidence codes: IEA electronic annotation

Any process that modulates the establishment or extent of a membrane potential in the depolarizing direction away from the resting potential in a ventricular cardiomyocyte.

Genes annotated directly: involved in, IEA (5):
- SCN3B (sodium voltage-gated channel beta subunit 3)
- SMAD7 (SMAD family member 7)
- SCN5A (sodium voltage-gated channel alpha subunit 5)
- GPD1L (glycerol-3-phosphate dehydrogenase 1 like)
- CAV3 (caveolin 3)

Identifier: GO:0060373
Synonyms: regulation of ventricular cardiomyocyte membrane depolarization
Parent terms: is a regulation of membrane depolarization
